GO term: dopaminergic neuron axon guidance
Species: Gallus gallus
Database: Gene Ontology annotations
Description: The chemotaxis process that directs the migration of an axon growth cone of a dopaminergic neuron to a specific target site in response to a combination of attractive and repulsive cues.
Identifier: GO:0036514
Synonyms: DA axon guidance; dopaminergic axon guidance; mdDA axon guidance
Parent terms: is a axon guidance
Aspect: biological process
Evidence codes: IEA electronic annotation

Genes annotated directly (2):
- VANGL2 (VANGL planar cell polarity protein 2): involved in, IEA
- FZD3 (frizzled class receptor 3): involved in, IEA
